carbon catabolite activation of transcription
Candida tropicalis MYA-3404, Gene Ontology annotations

A transcription regulation process in which the presence of one carbon source leads to an increase in the frequency, rate, or extent of transcription of specific genes involved in the metabolism of other carbon sources.

Identifier: GO:0045991
Synonyms: positive regulation of transcription by carbon catabolites
Parent terms: is a positive regulation of DNA-templated transcription; is a carbon catabolite regulation of transcription
Child terms with annotated genes: positive regulation of transcription by galactose (4); carbon catabolite activation of transcription from RNA polymerase II promoter (4)
Aspect: biological process
Evidence codes: IEA electronic annotation

Genes annotated directly (2):
- GAL4 (galactose-responsive transcription factor): acts upstream of or within, IEA
- TYE7 (regulatory transcription factor TYE7): acts upstream of or within, IEA

Further genes annotated to more specific terms (4):
CTRG_03606 REP1 RTG1 RTG3
